# phenylalanine-tRNA ligase activity

Organism: Escherichia coli K-12
Source: Gene Ontology annotations
Aspect: molecular function
Evidence codes: IBA biological aspect of ancestor; IDA direct assay; IEA electronic annotation

Catalysis of the reaction: ATP + L-phenylalanine + tRNA(Phe) = AMP + diphosphate + L-phenylalanyl-tRNA(Phe).

Genes annotated directly (2):
- pheT (phenylalanine--tRNA ligase subunit beta): contributes to, IBA | enables, IEA
- pheS (phenylalanine--tRNA ligase): enables, IEA; IBA

Complexes and other annotated entities (1):
- Phenylalanyl-tRNA synthetase complex: enables, IDA PMID:8003476

Identifier: GO:0004826
Synonyms: phenylalanyl-tRNA synthetase activity
Parent terms: is a aminoacyl-tRNA ligase activity
